GO term: calcium/calmodulin-dependent protein kinase activity
Species: Macaca mulatta
Database: Gene Ontology annotations
Description: Calmodulin-dependent catalysis of the reactions: ATP + a protein serine = ADP + protein serine phosphate; and ATP + a protein threonine = ADP + protein threonine phosphate. This activity require the presence of calcium-bound calmodulin.
Identifier: GO:0004683
Synonyms: Ca2+/CaM-dependent kinase activity; calcium- and calmodulin-dependent protein kinase activity; calmodulin regulated protein kinase activity; calmodulin-dependent protein kinase activity
Parent terms: is a protein serine/threonine kinase activity
Child terms with annotated genes: elongation factor-2 kinase activity (1); phosphorylase kinase activity (4)
Aspect: molecular function
Evidence codes: IBA biological aspect of ancestor; IEA electronic annotation

Genes annotated directly (4):
- PNCK (pregnancy up-regulated nonubiquitous CaM kinase): enables, IBA; IEA
- DAPK1 (death associated protein kinase 1): enables, IEA
- CAMKK1 (calcium/calmodulin dependent protein kinase kinase 1): enables, IEA
- CAMK1G (calcium/calmodulin dependent protein kinase IG): enables, IBA; IEA

Genes annotated directly: enables, IEA; IBA (8):
- CAMK1 (calcium/calmodulin dependent protein kinase I)
- CAMK1D (calcium/calmodulin dependent protein kinase ID)
- CAMK2A (calcium/calmodulin dependent protein kinase II alpha)
- CAMK2B (calcium/calmodulin dependent protein kinase II beta)
- CAMK2D (calcium/calmodulin dependent protein kinase II delta)
- CAMK2G (calcium/calmodulin dependent protein kinase II gamma)
- CAMK4 (calcium/calmodulin dependent protein kinase IV)
- CAMKK2 (calcium/calmodulin dependent protein kinase kinase 2)

Genes annotated directly: enables, IBA (6):
CAMKV, MAPKAPK2, MAPKAPK3, MAPKAPK5, MKNK1, MKNK2

Further genes annotated to more specific terms (5):
PHKG1, PHKG2, PHKA1, PHKA2, EEF2K
